Relations of Homo sapiens CALCB in curated interaction databases, through Pathway Commons

CALCB interacts with ACTA2 (BioGRID) [PMID 33961781]; ANKEF1 (BioGRID) [PMID 33961781]; ATG14 (BioGRID) [PMID 33961781]; CIB1 (IntAct/BioGRID) [PMID 32296183]; GINM1 (IntAct/BioGRID) [PMID 26186194, 28514442, 33961781]; GIP (BioGRID) [PMID 33961781]; IGFBP6 (BioGRID) [PMID 33961781]; TNIP2 (BioGRID) [PMID 27609421]; ZNF212 (BioGRID) [PMID 33961781].